GO term: ATP-dependent FeS chaperone activity
Species: Nakaseomyces glabratus CBS 138
Database: Gene Ontology annotations
Description: Binding to and delivering metal ions to a target protein, driven by ATP hydrolysis.
Identifier: GO:0140663
Synonyms: ATP-dependent FeS carrier activity
Parent terms: is a metallochaperone activity; is a ATP-dependent activity
Aspect: molecular function
Evidence codes: IEA electronic annotation

Genes annotated directly (2):
- CAGL0H03091g: enables, IEA
- CAGL0J02112g: enables, IEA
